Disease: ovarian dysgenesis 6
Species: Homo sapiens
Database: Alliance of Genome Resources disease annotations
Description: A 46 XX gonadal dysgenesis that has material basis in homozygous mutation in the NUP107 gene on chromosome 12q15.
Identifier: DOID:0080498
Synonyms: ODG6
Parent terms: is a autosomal recessive disease; is a 46 XX gonadal dysgenesis
Evidence codes: IAGP association of genotype and phenotype; IEA electronic annotation

Associated genes (1):
- NUP107 (nucleoporin 107): implicated via orthology, IEA based on Nup107 (Dme) | implicated, IAGP
